Compounds and their targets, DrugCentral
Organism: Human respiratory syncytial virus A (strain A2)

palivizumab: Fusion glycoprotein F0 (F; antibody binding; mechanism of action; pEC50 5.357; surface antigen)
